A673
Homo sapiens, Harmonizome dataset CCLE Cell Line Gene Expression Profiles

Set type: cell line
Association: gene-cell line associations by differential expression of gene across cell lines
Measurement: gene expression by microarray

High expression (399):
DLG2, CAMK1G, LRRC4C, AK7, TRAV39, NRDC, DNAL4, ADGRG2, LOC100506368, CAPRIN1, SMPD1, SERTM1, CKAP5, KDSR, FADS1, PPARGC1B, NTNG1, SHISA6, CSTPP1, MACROH2A2, NELL2, TBC1D15, OLFM1, CACNG3, POU3F1,
CER1, SYT6, TRAV6, ADRB3, GRIK2, POU1F1, CYRIA, EGR4, DAB1, ADRA1D, ADRB1, SALL2, ATXN7L1, OLFM3, AKAP7, CLVS2, TNFAIP6, SPHKAP, CYP4F22, JAKMIP2, LINGO1, CSPG5, DCLRE1A, PRSS35, OLFML3,
ZC3H13, TSPEAR, FADS2, CYYR1, TEX26, FDX1, DCC, LINC02716, FUNDC1, KIF18A, ABHD6, KBTBD4, DAPK2, NKX2-2, TAFA5, APCDD1, TEX36, PSMC3, LONRF1, ITM2A, SLCO5A1, CD99, NDUFS3, WDR70, LINC00294,
HOOK1, GSTM4, TRMT9B, LIPI, SIAH3, NPTXR, LOC286178, HOXD8, RBM11, TAF6L, HSD17B12, GLG1, LOC100506870, TRAV5, SIM2, CDH23, CNMD, BARX2, PRAC2, PPP1R1A, SYNPR, PGLYRP2, C6, FZD1, PHOSPHO1,
ATG13, IQCN, CAD, NCKAP5, HNRNPUL2, PCDHGA11, ARFGAP2, LRFN5, KCNN1, GOT1L1, PLPP6, KAAG1, HTR1F, MTNR1A, MDFI, IPO5, DKK2, SLC24A3, ARX, ZNF704, FCGRT, PKP1, AMBRA1, VMO1, BMPR1A,
RCOR1, PEG3, SLC5A6, FNBP4, EDNRA, RGL1, WASF1, LOC100506725, MYOM2, SYNDIG1, SLC30A3, ELP4, RDX, HOXD9, GSC, CLUL1, PAX7, PEG3-AS1, ALKBH3, GRP, RNF141, EPB41, ATP11C, EWSAT1, BANF1,
NPY1R, CCND1, ZIC3, DAPK1, POLDIP3, JAK1, XKR4, EMCN, SCNN1G, METTL22, HMCN1, SLC35F3, OTX2, SAG, LRRC10B, B3GNT1, CHST1, NPY5R, EGFLAM, KCNA2, ACP2, ADRA1A, YPEL5, GRK5, HOXD10,
SLAIN1, ZIC2, CALCB, SPART-AS1, AMER2, HS3ST4, SPMIP8, TRPM4, PRKCB, PRIMPOL, PAPSS1, PRAC1, LOXHD1, CARHSP1, HOXD11, CDH12, NOS1, LOC100506331, AAAS, NPB, RAX, MED16, NUP160, DPYSL2, LINC00410,
SIK3, GIP, SAMD14, IGF2BP1, RIPPLY3, NPW, DLGAP1, TYSND1, CACHD1, ANKRD26P3, PCSK2, DNAJC12, ZNF408, PREX1, SMR3B, ENPEP, CHAF1B, FZD4, CDC42EP5, IGSF10, AGBL3, SLC26A2, COL21A1, DACT2, CSTF3,
LMF1, EGR2, CALM1, DPF2, GPR174, OTX2-AS1, NCKAP1L, SRR, PTGER3, CRABP1, HSD11B1L, CCDC34, ACTN2, LDB2, ZIM2, TRIM44, XRCC1, UBE3D, OLFM2, CRLF1, HOXD13, TMEM135, LOC100507530, PLD3, LRFN2,
STEAP2, AMBN, TRDN, LIN7C, ZIC5, PALS1, GMNC, NDST4, ARC, TCERG1L, PENK, CRY2, SLC10A7, QRFPR, SPATA6L, WWOX, GAS1, XG, ALDH1L1, PCDH7, API5, FUS, NMI, PLA2G3, FBLN7,
ALDH4A1, HES1, IL1RAP, MCF2, STEAP1, CPEB2, NPHP4, AMN1, CD99P1, ADGRA2, PNMA2, CSRNP3, POU4F2, VPS28, ALG9, KMO, RNF26, ASIC2, LRP6, PCDH17, SNX18, CLEC4F, HGFAC, SOX1, ZNF16,
OPLAH, RIF1, ABCA13, DYNC2H1, CACNB2, KCNH5, RPH3A, DAPK1-IT1, FUZ, NR0B1, PCIF1, MAFB, KCNE4, FBXO3, MNS1, PCDHAC2, AGBL5, CHP2, ARHGEF12, BSG, MCEMP1, ACP3, LPAR4, AK3, PTPN13,
MED19, MADD, TAFA2, KATNB1, LINGO2, FRZB, A2ML1, LRRC4B, NEU4, CHID1, KRTAP4-7, MAP2K5, SLC37A4, BUB1B, NPAS3, SVBP, PTPN9, POGLUT3, GYG2, GFRA2, PDE8A, KHK, MPDU1, INPP5E, CORO6,
EBF3, KRTAP4-9, TEX56P, EGF, COG7, IGFBP2, PIN1, TRPC4, CELF1, CACNA1H, ST3GAL3, CHN2, HOXB13, GRK4, PCDH10, LIAT1, BMP15, GANAB, MAD2L2, COMMD9, DLX5, CCDC171, CCK, CDH8, CHD3,
NRGN, CPB2, SPART, TIPARP, CGGBP1, ATP1B2, ZDHHC21, CCDC140, CFAP97D1, ARHGAP1, SERPINF1, DUOX2, QSER1, MMAB, AP4B1, CCDC106, SLC12A5, NDUFC1, FHL3, PLXDC2, IRS2, FAM13C, HAND2, BCL11B

Low expression (184):
RUNDC1, CPEB4, PODNL1, SLC4A9, USP12, LOC100506813, ROPN1, BECN1, PLB1, PBX3, LOC100507634, GPATCH2, TMEM165, RBIS, IL36G, GALR2, C1GALT1, KCNJ6, GYG1, OSTF1, PTH, RAB27A, RPL10, SFMBT1, DCAF4L1,
EOGT, DBH, PLEKHM1, LOC100505942, LHX5, TMUB2, TGFBR1, B3GNT2, GALNT1, CLEC2D, NLRP7, CHIC2, PRAG1, WIPF2, SLC12A2, LOC100505570, CXCL5, MYO7A, FBXL8, SRGAP3, METRN, SPATA42, EXOC1, RYBP, CISD3,
ATG4A, DNTT, NLRP13, UMODL1-AS1, NME6, VPS13A, FUT8, SDCCAG8, SPAG1, KRT86, NXF5, MSMB, RAB5C, AMIGO3, CCDC43, CWC25, CATSPER2, SYCE1, STK10, STAT5B, SDAD1, UBA6, ZBTB32, ZHX3, MAP3K14,
REPS2, KLHL40, TRAV21, PRAM1, ARID4B, NUDT16, GBE1, SLC25A38, ABHD5, DHX8, LINC02873, COMTD1, SRP72, TNS3, C2orf80, SLC41A2, SAMD3, SLC6A2, OR2L2, KLRC4, YIPF1, CLDN11, PAQR9, VPS25, NPEPPS,
ORMDL3, RBM34, CFAP184, AIG1, DENND1B, CREBRF, MED1, SLC2A11, CD1A, NOA1, MROH9, HESX1, SLU7, SLC25A43, GGNBP2, SPINK6, KDM4C, BSPRY, PCK1, AGAP11, OR4D1, CYP2A7, ATXN7, SEMG2, CTNNA2,
C3orf62, FGG, SLC25A32, MAPK9, ANKRD33B, DNASE1L1, LYST, PTGR3, PRKCE, CCDC197, TSHB, CRYGC, OPRK1, GPRIN3, GOSR2, FRMD7, PAGE1, SP6, LCP2, ILDR2, UTP6, LOC100506431, NMRK1, ZNF440, PDLIM1,
CDK12, SLC2A1, ACADL, ALOX5, NUDT9, SKIL, ACSL1, ELANE, RCAN1, FLJ40288, B3GALNT2, FOSL2, PROZ, AMER1, CYP2W1, PTPN18, ABRA, PHACTR2, WFDC8, DNAAF8, FABP3, FGGY, RDH10, NUP42, MANBA,
MYORG, NFKB1, ZNF70, NPNT, DDX41, DDX52, PAEP, ANKRD37, TMEM59
